Organism: Homo sapiens
Source: PANTHER Pathway, Enrichment Map gene sets

Genes (22):
GNG12, GNB5, POMC, GNB2, GNB4, GNG8, GNAO1, GNG5, GNG3, GNAI2, GNGT2, GNAI1, ADCY7, GNG10, GNG4, GNB3, GNG7, GNG2, ADCY2, OPRD1, GNB1, GNAI3

Pathway: Opioid proopiomelanocortin pathway
Identifier: P05917
